# PMC7054255-41416 2019 713 MOESM1 ESM.docx-0-JAK3 JAK3

Organism: Homo sapiens
Source: Enrichr library Rummagene kinases
Set type: gene sets mined from supplementary tables of open-access papers
Resource: https://rummagene.com/

Genes (16):
- KDR (kinase insert domain receptor)
- KIT (KIT proto-oncogene, receptor tyrosine kinase)
- KMT2A (lysine methyltransferase 2A)
- KRAS (KRas proto-oncogene, GTPase)
- MAP2K1 (mitogen-activated protein kinase kinase 1)
- MAP2K2 (mitogen-activated protein kinase kinase 2)
- MAP2K4 (mitogen-activated protein kinase kinase 4)
- MAP3K1 (mitogen-activated protein kinase kinase kinase 1)
- MAP3K4 (mitogen-activated protein kinase kinase kinase 4)
- MAPK1 (mitogen-activated protein kinase 1)
- MAPK3 (mitogen-activated protein kinase 3)
- MAPK8 (mitogen-activated protein kinase 8)
- MCL1 (MCL1 apoptosis regulator, BCL2 family member)
- MDM2 (MDM2 proto-oncogene)
- MDM4 (MDM4 regulator of p53)
- MED12 (mediator complex subunit 12)

Study: PMC7054255
